# rDNA heterochromatin formation

Organism: Schizosaccharomyces pombe
Source: Gene Ontology annotations
Aspect: biological process
Evidence codes: IBA biological aspect of ancestor; IMP mutant phenotype

The formation of heterochromatin at ribosomal DNA, characterized by the modified histone H3K9me3.

Genes annotated directly (8):
- chp2 (heterochromatin (HP1) family chromodomain protein Chp2): involved in, IMP PMID:10835380
- clr1 (SHREC complex intermodule linker subunit Clr1): involved in, IMP PMID:17289569
- clr2 (SHREC complex subunit Clr2): involved in, IMP PMID:17289569
- clr3 (class 2 histone deacetylase Clr3): involved in, IMP PMID:11884604; IMP PMID:17289569
- hst2 (histone deacetylase, Sirtuin family, NAD-dependent Hst2): involved in, IMP PMID:17446861; IBA
- hst4 (histone deacetylase, Sirtuin family, NAD-dependent Hst4): involved in, IBA
- mit1 (SHREC complex ATP-dependent chromatin remodeller Mit1): involved in, IMP PMID:17289569
- rrp8 (rRNA methyltransferase Rrp8): involved in, IBA

Identifier: GO:0000183
Synonyms: rDNA heterochromatin assembly
Parent terms: is a facultative heterochromatin formation; part of nucleolar chromatin organization
